Phenotype: vascular smooth muscle hypertrophy
Species: Rattus norvegicus
Database: Rat Genome Database, Mammalian Phenotype annotations
Description: increase in size or thickness of the smooth muscle of the vascular wall
Identifier: MP:0002975
Parent terms: is a abnormal vascular smooth muscle morphology

Genes whose perturbation gives this phenotype (2):
- Bmpr2 (bone morphogenetic protein receptor type 2): PMID:25593290
- Pld2 (phospholipase D2): PMID:16113073
